Organism: Rattus norvegicus
Source: Rat Genome Database disease ontology annotations
Evidence codes: ISO sequence orthology

Genes annotated directly (1):
- Kirrel1 (kirre like nephrin family adhesion molecule 1): ISO from OMIM; ISO from ClinVar PMID:25741868

Disease: nephrotic syndrome type 23
A familial nephrotic syndrome characterized by onset of proteinuria in the first or second decade of life, mesangial hypercellularity, focal segmental glomerulosclerosis, and effacement of podocyte foot processes that has material basis in homozygous or compound heterozygous mutation in the KIRREL1 gene on chromosome 1q23.1.
Identifier: DOID:0112266
Synonyms: KIRREL1-RELATED CONDITION; NPHS23
Parent terms: is a autosomal recessive disease; is a familial nephrotic syndrome
